GO term: contractile vacuole localization
Species: Dictyostelium discoideum
Database: Gene Ontology annotations
Description: The directed movement of the contractile vacuole to a specific location.
Identifier: GO:0140027
Parent terms: is a vesicle localization; is a vacuolar localization
Aspect: biological process
Evidence codes: IMP mutant phenotype

Genes annotated directly (1):
- myoJ (hypothetical protein): acts upstream of or within, IMP (has target end location cell cortex) PMID:19687255
